# Ski

Organism: Mus musculus
Source: miEAA, miRTarBase mature

microRNAs (21):
mmu-miR-511-3p, mmu-miR-466d-5p, mmu-miR-466l-5p, mmu-miR-297b-5p, mmu-miR-1187, mmu-miR-3059-5p, mmu-miR-155-5p, mmu-miR-466k, mmu-miR-340-5p, mmu-miR-466p-5p, mmu-miR-15a-5p, mmu-miR-297a-5p, mmu-miR-466e-5p, mmu-miR-17-5p, mmu-miR-30e-5p, mmu-miR-466a-5p, mmu-miR-297c-5p, mmu-miR-34b-5p, mmu-miR-466i-5p, mmu-miR-1198-5p, mmu-miR-301b-3p
